Organism: Macaca mulatta
Source: Gene Ontology annotations
Aspect: biological process
Evidence codes: IBA biological aspect of ancestor; IEA electronic annotation; ISS sequence or structural similarity

Genes annotated directly (3):
- TLR1 (toll like receptor 1): involved in, IBA
- TLR2 (toll like receptor 2): involved in, ISS
- CD14 (CD14 molecule): involved in, IEA

GO term: cellular response to triacyl bacterial lipopeptide
Any process that results in a change in state or activity of a cell (in terms of movement, secretion, enzyme production, gene expression, etc.) as a result of a triacylated bacterial lipopeptide stimulus.
Identifier: GO:0071727
Synonyms: cellular response to triacylated bacterial lipoprotein
Parent terms: is a cellular response to bacterial lipopeptide; is a response to triacyl bacterial lipopeptide
